# BCL6 (BCL6 transcription repressor)

Organism: Homo sapiens
Source: TransmiR v3, ChIP-seq

Level 1: binding at a predicted promoter (357):
hsa-mir-12133, hsa-mir-1276, hsa-mir-33b, hsa-mir-8066, hsa-mir-6724-3, hsa-mir-6745, hsa-mir-3609, hsa-mir-6729, hsa-mir-12120, hsa-mir-3648-1, hsa-mir-4439, hsa-mir-4655, hsa-mir-377, hsa-mir-422a, hsa-mir-410, hsa-mir-23b, hsa-mir-4256, hsa-mir-6823, hsa-mir-1537, hsa-mir-3925, hsa-mir-6859-2, hsa-mir-8072, hsa-mir-6829, hsa-mir-1976, hsa-mir-4507,
hsa-mir-941-2, hsa-mir-3153, hsa-mir-10396a, hsa-mir-4763, hsa-mir-3188, hsa-let-7b, hsa-mir-550a-1, hsa-mir-3915, hsa-mir-4487, hsa-mir-153-2, hsa-mir-550a-3, hsa-mir-612, hsa-mir-4734, hsa-mir-3978, hsa-mir-4746, hsa-mir-942, hsa-mir-129-2, hsa-mir-7973-1, hsa-mir-6075, hsa-mir-3714, hsa-mir-6746, hsa-mir-106b, hsa-mir-7-3, hsa-mir-548h-2, hsa-mir-487b,
hsa-mir-9898, hsa-mir-5707, hsa-mir-6867, hsa-mir-548n, hsa-mir-658, hsa-mir-10398, hsa-mir-153-1, hsa-mir-548o, hsa-mir-1302-10, hsa-mir-1302-3, hsa-mir-4537, hsa-mir-1843, hsa-mir-544a, hsa-mir-656, hsa-mir-1302-2, hsa-mir-4540, hsa-mir-6505, hsa-mir-196a-2, hsa-mir-5093, hsa-mir-3648-2, hsa-mir-3667, hsa-mir-409, hsa-mir-675, hsa-mir-6814, hsa-mir-4738,
hsa-mir-8069-1, hsa-mir-27b, hsa-mir-483, hsa-mir-4726, hsa-mir-1288, hsa-mir-4729, hsa-mir-503, hsa-mir-3199-2, hsa-mir-548v, hsa-mir-5684, hsa-mir-4687, hsa-mir-1301, hsa-mir-3692, hsa-mir-3150b, hsa-mir-548f-5, hsa-mir-3145, hsa-mir-128-1, hsa-mir-1199, hsa-mir-5192, hsa-mir-621, hsa-mir-1185-2, hsa-mir-1258, hsa-mir-8069-2, hsa-mir-670, hsa-mir-3674,
hsa-mir-4489, hsa-mir-548e, hsa-mir-7846, hsa-mir-889, hsa-mir-626, hsa-mir-3909, hsa-mir-15b, hsa-mir-6529, hsa-mir-4795, hsa-mir-4706, hsa-mir-6506, hsa-mir-2115, hsa-mir-568, hsa-mir-4660, hsa-mir-12118, hsa-mir-6077, hsa-mir-4263, hsa-mir-1185-1, hsa-mir-10393, hsa-mir-3138, hsa-mir-12119, hsa-mir-8082, hsa-let-7g, hsa-mir-551b, hsa-mir-4785,
hsa-mir-4793, hsa-mir-4796, hsa-mir-6737, hsa-mir-4476, hsa-mir-6513, hsa-mir-1243, hsa-mir-922, hsa-mir-4444-1, hsa-mir-21, hsa-mir-197, hsa-mir-6800, hsa-mir-7114, hsa-mir-4488, hsa-mir-6744, hsa-mir-5087, hsa-mir-5582, hsa-mir-541, hsa-mir-5580, hsa-mir-4659b, hsa-mir-7704, hsa-mir-3665, hsa-mir-4322, hsa-mir-4440, hsa-mir-4477b, hsa-mir-640,
hsa-mir-154, hsa-mir-4539, hsa-mir-16-2, hsa-mir-7150, hsa-mir-4325, hsa-mir-663a, hsa-mir-7-1, hsa-mir-5680, hsa-mir-6880, hsa-mir-4505, hsa-mir-5190, hsa-mir-12128, hsa-mir-5696, hsa-mir-4514, hsa-mir-3133, hsa-mir-492, hsa-mir-486-2, hsa-mir-7107, hsa-mir-6775, hsa-mir-3680-2, hsa-mir-26a-2, hsa-mir-5195, hsa-mir-4678, hsa-mir-6839, hsa-mir-4441,
hsa-mir-539, hsa-mir-9-2, hsa-mir-191, hsa-mir-3688-2, hsa-mir-369, hsa-mir-3927, hsa-mir-5692c-2, hsa-mir-8063, hsa-mir-6787, hsa-mir-326, hsa-mir-548bb, hsa-mir-7161, hsa-mir-7705, hsa-mir-6762, hsa-mir-941-4, hsa-mir-766, hsa-mir-4312, hsa-mir-3183, hsa-mir-4797, hsa-mir-7157, hsa-mir-2467, hsa-mir-661, hsa-mir-4716, hsa-mir-5004, hsa-mir-340,
hsa-mir-12127, hsa-mir-7109, hsa-mir-6073, hsa-mir-3605, hsa-mir-7852, hsa-mir-548ac, hsa-mir-620, hsa-mir-6779, hsa-mir-3649, hsa-mir-29b-2, hsa-mir-4496, hsa-mir-2110, hsa-mir-3147, hsa-mir-7160, hsa-mir-4467, hsa-mir-3198-2, hsa-mir-4736, hsa-mir-650, hsa-mir-455, hsa-mir-335, hsa-mir-4758, hsa-mir-3918, hsa-mir-3921, hsa-mir-141, hsa-mir-941-1,
hsa-mir-4669, hsa-mir-4519, hsa-mir-6810, hsa-mir-12114, hsa-mir-6080, hsa-mir-4442, hsa-mir-563, hsa-mir-760, hsa-mir-6076, hsa-mir-425, hsa-mir-4648, hsa-mir-595, hsa-mir-1303, hsa-mir-4513, hsa-mir-4688, hsa-mir-25, hsa-let-7a-3, hsa-mir-3190, hsa-mir-4644, hsa-mir-1255a, hsa-mir-3134, hsa-mir-3908, hsa-mir-592, hsa-mir-548u, hsa-mir-6822,
hsa-mir-107, hsa-mir-5196, hsa-mir-1277, hsa-mir-941-5, hsa-mir-583, hsa-mir-3193, hsa-mir-29c, hsa-mir-6724-2, hsa-mir-4538, hsa-mir-4674, hsa-mir-10401, hsa-mir-496, hsa-mir-5188, hsa-mir-486-1, hsa-mir-608, hsa-mir-4767, hsa-mir-5187, hsa-mir-1182, hsa-mir-655, hsa-mir-12130, hsa-mir-606, hsa-mir-6892, hsa-mir-1234, hsa-mir-5571, hsa-mir-412,
hsa-mir-1538, hsa-mir-3173, hsa-mir-885, hsa-mir-4999, hsa-mir-6501, hsa-mir-4425, hsa-mir-6730, hsa-mir-1284, hsa-mir-6842, hsa-mir-4437, hsa-mir-3619, hsa-mir-597, hsa-mir-8075, hsa-mir-4477a, hsa-mir-548z, hsa-mir-7850, hsa-mir-941-3, hsa-mir-4324, hsa-mir-1294, hsa-mir-4755, hsa-mir-381, hsa-mir-11401, hsa-mir-6872, hsa-mir-564, hsa-mir-6129,
hsa-mir-200c, hsa-mir-548at, hsa-mir-3960, hsa-mir-4666a, hsa-mir-642b, hsa-mir-6131, hsa-mir-6796, hsa-mir-5690, hsa-mir-4464, hsa-mir-5693, hsa-mir-4522, hsa-mir-3137, hsa-mir-648, hsa-mir-6777, hsa-mir-4315-1, hsa-mir-5090, hsa-mir-93, hsa-mir-3913-1, hsa-mir-424, hsa-mir-4672, hsa-mir-4752, hsa-mir-6753, hsa-mir-4526, hsa-mir-4503, hsa-mir-6081,
hsa-mir-3664, hsa-mir-5787, hsa-mir-10522, hsa-mir-3148, hsa-mir-652, hsa-mir-1228, hsa-mir-6781, hsa-mir-6784, hsa-mir-24-1, hsa-mir-601, hsa-mir-4452, hsa-mir-4728, hsa-mir-1913, hsa-mir-6799, hsa-mir-5010, hsa-mir-12136, hsa-mir-6738, hsa-mir-570, hsa-mir-2861, hsa-mir-4632, hsa-mir-3143, hsa-mir-6772, hsa-mir-4696, hsa-mir-320e, hsa-mir-6813,
hsa-mir-10397, hsa-mir-3913-2, hsa-mir-3675, hsa-mir-548x-2, hsa-mir-5708, hsa-mir-6724-1, hsa-mir-6507

Level 2: binding at a promoter supported by high-throughput data (267):
hsa-mir-6769a, hsa-mir-1253, hsa-mir-4512, hsa-mir-484, hsa-mir-5001, hsa-mir-3654, hsa-mir-6895, hsa-mir-4774, hsa-mir-1306, hsa-mir-6758, hsa-mir-6512, hsa-mir-15a, hsa-mir-4473, hsa-mir-1248, hsa-mir-588, hsa-mir-4308, hsa-mir-4663, hsa-mir-3150a, hsa-mir-550a-2, hsa-mir-6766, hsa-mir-647, hsa-mir-375, hsa-mir-7848, hsa-mir-4459, hsa-mir-6125,
hsa-mir-3680-1, hsa-mir-6840, hsa-mir-1322, hsa-mir-3130-2, hsa-mir-3613, hsa-mir-6821, hsa-mir-2909, hsa-mir-186, hsa-mir-103a-2, hsa-mir-33a, hsa-mir-581, hsa-mir-3607, hsa-mir-4653, hsa-mir-4479, hsa-mir-5094, hsa-mir-659, hsa-mir-4714, hsa-mir-5581, hsa-mir-4480, hsa-mir-6827, hsa-mir-32, hsa-mir-7108, hsa-mir-6859-3, hsa-mir-4424, hsa-mir-4657,
hsa-mir-4438, hsa-mir-6832, hsa-mir-4474, hsa-mir-5591, hsa-mir-4641, hsa-mir-5697, hsa-mir-548d-1, hsa-mir-3679, hsa-mir-6789, hsa-mir-6886, hsa-mir-6723, hsa-mir-19a, hsa-mir-6844, hsa-mir-3610, hsa-mir-548p, hsa-mir-378j, hsa-mir-7856, hsa-mir-3192, hsa-mir-4518, hsa-mir-548l, hsa-mir-6717, hsa-mir-4315-2, hsa-mir-6749, hsa-mir-4517, hsa-mir-4802,
hsa-mir-6509, hsa-mir-6803, hsa-mir-4453, hsa-mir-4446, hsa-mir-6883, hsa-mir-4458, hsa-mir-625, hsa-mir-6874, hsa-mir-576, hsa-mir-548al, hsa-mir-939, hsa-mir-6793, hsa-mir-16-1, hsa-mir-3115, hsa-mir-1307, hsa-mir-4498, hsa-mir-6774, hsa-mir-6846, hsa-mir-562, hsa-mir-1254-1, hsa-mir-548h-1, hsa-mir-6882, hsa-mir-629, hsa-mir-613, hsa-mir-6755,
hsa-mir-6848, hsa-mir-4306, hsa-mir-6776, hsa-mir-1227, hsa-mir-6869, hsa-mir-6864, hsa-mir-19b-1, hsa-mir-3917, hsa-mir-4451, hsa-mir-3651, hsa-mir-22, hsa-mir-6877, hsa-mir-1302-11, hsa-mir-30e, hsa-mir-30c-1, hsa-mir-4639, hsa-mir-1302-4, hsa-mir-4646, hsa-mir-1539, hsa-mir-6865, hsa-mir-4422, hsa-mir-4461, hsa-mir-6852, hsa-mir-6854, hsa-mir-20a,
hsa-mir-3165, hsa-mir-578, hsa-mir-6132, hsa-mir-3157, hsa-mir-548aw, hsa-mir-8055, hsa-mir-3940, hsa-mir-3611, hsa-mir-3652, hsa-mir-1226, hsa-mir-553, hsa-mir-92a-1, hsa-mir-937, hsa-mir-3912, hsa-mir-637, hsa-mir-3136, hsa-mir-3189, hsa-mir-6133, hsa-mir-6804, hsa-mir-4515, hsa-mir-3655, hsa-mir-577, hsa-mir-5009, hsa-mir-7111, hsa-mir-4727,
hsa-mir-151a, hsa-mir-3160-1, hsa-mir-3910-2, hsa-mir-4485, hsa-mir-4804, hsa-mir-4787, hsa-mir-5047, hsa-mir-6750, hsa-mir-2278, hsa-mir-103a-1, hsa-mir-7847, hsa-mir-591, hsa-mir-4750, hsa-let-7i, hsa-mir-6759, hsa-mir-5006, hsa-mir-761, hsa-mir-3941, hsa-mir-3128, hsa-mir-3662, hsa-mir-762, hsa-mir-4677, hsa-mir-6516, hsa-mir-8061, hsa-mir-3176,
hsa-mir-3131, hsa-mir-1914, hsa-mir-4448, hsa-mir-632, hsa-mir-6889, hsa-mir-6847, hsa-mir-611, hsa-mir-548aa-2, hsa-mir-365a, hsa-mir-223, hsa-mir-6802, hsa-mir-4651, hsa-mir-4506, hsa-mir-3146, hsa-mir-1200, hsa-mir-4748, hsa-mir-3162, hsa-mir-378d-2, hsa-mir-3614, hsa-mir-193b, hsa-mir-6508, hsa-mir-4782, hsa-mir-6859-1, hsa-mir-5706, hsa-mir-4633,
hsa-mir-30d, hsa-mir-6791, hsa-mir-579, hsa-mir-3140, hsa-mir-5091, hsa-mir-6835, hsa-mir-4482, hsa-mir-18a, hsa-mir-4511, hsa-mir-1285-1, hsa-mir-6878, hsa-mir-101-2, hsa-mir-6894, hsa-mir-378e, hsa-mir-593, hsa-mir-3064, hsa-mir-4685, hsa-mir-491, hsa-mir-17, hsa-mir-499a, hsa-mir-628, hsa-mir-4744, hsa-mir-98, hsa-mir-1915, hsa-mir-6728,
hsa-mir-586, hsa-mir-638, hsa-mir-4649, hsa-mir-3942, hsa-mir-95, hsa-mir-4457, hsa-mir-30b, hsa-mir-600, hsa-mir-6514, hsa-mir-671, hsa-mir-3121, hsa-mir-548ar, hsa-mir-6748, hsa-mir-3684, hsa-mir-342, hsa-mir-580, hsa-mir-26b, hsa-mir-3142, hsa-mir-6806, hsa-let-7f-2, hsa-mir-4659a, hsa-mir-1273c, hsa-mir-1180, hsa-mir-2116, hsa-mir-324,
hsa-mir-1278, hsa-mir-1296, hsa-mir-558, hsa-mir-6849, hsa-mir-3122, hsa-mir-4781, hsa-mir-5088, hsa-mir-6831, hsa-mir-5587, hsa-mir-4281, hsa-mir-4799, hsa-mir-4673, hsa-mir-3618, hsa-mir-146a, hsa-mir-28, hsa-mir-6881, hsa-mir-6853
